Organism: Rattus norvegicus
Source: Rat Genome Database Pathway Ontology annotations
Evidence codes: IEA electronic annotation; ISO sequence orthology

Genes annotated directly (138):
- Bms1: IEA from KEGG; ISO PMID:24550520
- Bop1 (BOP1 ribosomal biogenesis factor): ISO PMID:23439679; ISO PMID:25346433
- Bysl (bystin-like): ISO PMID:23439679; ISO PMID:24424021; ISO PMID:25346433
- C1d (C1D nuclear receptor corepressor): ISO PMID:25346433
- Csnk1d (casein kinase 1, delta): ISO PMID:24424021
- Csnk1e (casein kinase 1, epsilon): ISO PMID:24424021
- Ddx10 (DEAD-box helicase 10): ISO PMID:22922795
- Ddx18 (DEAD-box helicase 18): ISO PMID:22922795
- Ddx24 (DEAD-box helicase 24): ISO PMID:22922795
- Ddx56 (DEAD-box helicase 56): ISO PMID:22922795
- Dhx15 (DEAH-box helicase 15): ISO PMID:22922795
- Dhx37 (DEAH-box helicase 37): ISO PMID:22922795
- Dis3 (DIS3 exosome endoribonuclease and 3'-5' exoribonuclease): ISO PMID:25346433
- Dkc1 (dyskerin pseudouridine synthase 1): IEA from KEGG; ISO PMID:22065625
- Eif6 (eukaryotic translation initiation factor 6): IEA from KEGG; ISO PMID:19373251
- Eri1 (exoribonuclease 1): ISO PMID:25346433
- Exosc10 (exosome component 10): ISO PMID:24550520
- Exosc5 (exosome component 5): ISO PMID:24550520
- Fau (FAU ubiquitin like and ribosomal protein S30 fusion): ISO PMID:20819938; ISO PMID:23636399
- Fbl (fibrillarin rRNA 2'-O-methyltransferase): IEA from KEGG; ISO PMID:22065625
- Fcf1 (Fcf1 rRNA-processing protein): ISO PMID:24550520
- Gar1 (GAR1 ribonucleoprotein): IEA from KEGG; ISO PMID:22065625
- Gnl2 (G protein nucleolar 2): IEA from KEGG; ISO PMID:24240281
- Imp3 (IMP U3 small nucleolar ribonucleoprotein 3): IEA from KEGG; ISO PMID:24550520
- Imp4 (IMP U3 small nucleolar ribonucleoprotein 4): IEA from KEGG; ISO PMID:24550520
- Ltv1: ISO PMID:20137954; ISO PMID:24424021
- Mdn1 (midasin AAA ATPase 1): IEA from KEGG; ISO PMID:21763358
- Mphosph10 (M-phase phosphoprotein 10): IEA from KEGG; ISO PMID:24550520
- Mtrex (Mtr4 exosome RNA helicase): ISO PMID:24550520
- Nhp2 (NHP2 ribonucleoprotein): IEA from KEGG; ISO PMID:22065625
- Nmd3 (NMD3 ribosome export adaptor): IEA from KEGG; ISO PMID:17509569; ISO PMID:20137954
- Nob1 (NIN1 (RPN12) binding protein 1 homolog): IEA from KEGG; ISO PMID:23439679; ISO PMID:24424021; 1 more
- Nol12 (nucleolar protein 12): ISO PMID:23439679; ISO PMID:25346433
- Nop10 (NOP10 ribonucleoprotein): IEA from KEGG; ISO PMID:22065625
- Nop56 (NOP56 ribonucleoprotein): IEA from KEGG; ISO PMID:22065625
- Nop58 (NOP58 ribonucleoprotein): IEA from KEGG; ISO PMID:22065625
- Nup214 (nucleoporin 214): ISO PMID:17509569
- Nup88 (nucleoporin 88): ISO PMID:17509569
- Pals2 (protein associated with LIN7 2, MAGUK p55 family member): ISO PMID:25346433
- Pdcd11 (programmed cell death 11): ISO PMID:23439679
- Pes1 (pescadillo ribosomal biogenesis factor 1): ISO PMID:25346433
- Pno1 (partner of NOB1 homolog): ISO PMID:24424021
- Prkcb (protein kinase C, beta): ISO PMID:19373251
- Rack1 (receptor for activated C kinase 1): ISO PMID:19373251
- Ran (RAN, member RAS oncogene family): IEA from KEGG; ISO PMID:17509569
- Rbm28 (RNA binding motif protein 28): IEA from KEGG; ISO PMID:23439679
- Rcl1 (RNA terminal phosphate cyclase-like 1): IEA from KEGG; ISO PMID:24550520
- Riok1 (RIO kinase 1): IEA from KEGG; ISO PMID:24424021
- Riok2 (RIO kinase 2): IEA from KEGG; ISO PMID:24424021
- Riok3 (RIO kinase 3): ISO PMID:24424021
- Rpl10 (ribosomal protein L10): ISO PMID:23636399
- Rpl10a (ribosomal protein L10A): ISO PMID:23636399
- Rpl11 (ribosomal protein L11): ISO PMID:23636399
- Rpl12 (ribosomal protein L12): ISO PMID:23636399
- Rpl13 (ribosomal protein L13): ISO PMID:23636399
- Rpl13a (ribosomal protein L13A): ISO PMID:23636399
- Rpl14 (ribosomal protein L14): ISO PMID:23636399
- Rpl15 (ribosomal protein L15): ISO PMID:23636399; ISO PMID:25346433
- Rpl17 (ribosomal protein L17): ISO PMID:23636399
- Rpl18 (ribosomal protein L18): ISO PMID:23636399
- Rpl18a (ribosomal protein L18A): ISO PMID:23636399
- Rpl19 (ribosomal protein L19): ISO PMID:23636399
- Rpl21 (ribosomal protein L21): ISO PMID:23636399
- Rpl22 (ribosomal protein L22): ISO PMID:23636399
- Rpl23 (ribosomal protein L23): ISO PMID:23636399
- Rpl23a (ribosomal protein L23A): ISO PMID:23636399
- Rpl24 (ribosomal protein L24): ISO PMID:23636399
- Rpl26 (ribosomal protein L26): ISO PMID:23636399; ISO PMID:25346433
- Rpl27 (ribosomal protein L27): ISO PMID:23636399
- Rpl27a (ribosomal protein L27A): ISO PMID:23636399
- Rpl28 (ribosomal protein L28): ISO PMID:23636399
- Rpl29 (ribosomal protein L29): ISO PMID:23636399
- Rpl3 (ribosomal protein L3): ISO PMID:23636399
- Rpl30 (ribosomal protein L30): ISO PMID:23636399
- Rpl31 (ribosomal protein L31): ISO PMID:23636399
- Rpl32 (ribosomal protein L32): ISO PMID:23636399
- Rpl34 (ribosomal protein L34): ISO PMID:23636399
- Rpl35 (ribosomal protein L35): ISO PMID:23636399
- Rpl35a (ribosomal protein L35A): ISO PMID:23636399
- Rpl36 (ribosomal protein L36): ISO PMID:23636399
- Rpl36a (ribosomal protein L36A): ISO PMID:23636399
- Rpl37 (ribosomal protein L37): ISO PMID:23636399
- Rpl37a (ribosomal protein L37A): ISO PMID:23636399
- Rpl37l1 (ribosomal protein L37-like 1): ISO PMID:23636399
- Rpl38 (ribosomal protein L38): ISO PMID:23636399
- Rpl39 (ribosomal protein L39): ISO PMID:23636399
- Rpl4 (ribosomal protein L4): ISO PMID:23636399
- Rpl5 (ribosomal protein L5): ISO PMID:23636399
- Rpl6 (ribosomal protein L6): ISO PMID:23636399
- Rpl7 (ribosomal protein L7): ISO PMID:23636399
- Rpl7a (ribosomal protein L7A): ISO PMID:23636399
- Rpl8 (ribosomal protein L8): ISO PMID:23636399
- Rpl9 (ribosomal protein L9): ISO PMID:23636399
- Rplp0 (ribosomal protein lateral stalk subunit P0): ISO PMID:23636399
- Rplp1 (ribosomal protein lateral stalk subunit P1): ISO PMID:23636399
- Rplp2 (ribosomal protein lateral stalk subunit P2): ISO PMID:23636399
- Rps10 (ribosomal protein S10): ISO PMID:20819938; ISO PMID:23636399
- Rps11 (ribosomal protein S11): ISO PMID:20819938; ISO PMID:23636399
- Rps12 (ribosomal protein S12): ISO PMID:20819938; ISO PMID:23636399
- Rps13 (ribosomal protein S13): ISO PMID:20819938; ISO PMID:23636399
- Rps14 (ribosomal protein S14): ISO PMID:20819938; ISO PMID:23636399
- Rps15 (ribosomal protein S15): ISO PMID:20819938; ISO PMID:23636399
- Rps15a (ribosomal protein S15a): ISO PMID:20819938; ISO PMID:23636399
- Rps16 (ribosomal protein S16): ISO PMID:20819938; ISO PMID:23636399
- Rps17 (ribosomal protein S17): ISO PMID:20819938
- Rps18 (ribosomal protein S18): ISO PMID:20819938; ISO PMID:23636399; ISO PMID:25346433
- Rps19 (ribosomal protein S19): ISO PMID:20819938; ISO PMID:23439679; ISO PMID:23636399; 1 more
- Rps2 (ribosomal protein S2): ISO PMID:20819938; ISO PMID:23636399
- Rps20 (ribosomal protein S20): ISO PMID:20819938; ISO PMID:23636399
- Rps21 (ribosomal protein S21): ISO PMID:20819938; ISO PMID:23636399
- Rps21-ps1 (ribosomal protein S21, pseudogene 1): ISO PMID:20819938
- Rps23 (ribosomal protein S23): ISO PMID:20819938; ISO PMID:23636399
- Rps24 (ribosomal protein S24): ISO PMID:20819938; ISO PMID:23636399
- Rps25 (ribosomal protein s25): ISO PMID:20819938; ISO PMID:23636399
- Rps26 (ribosomal protein S26): ISO PMID:20819938; ISO PMID:23636399
- Rps27 (ribosomal protein S27): ISO PMID:20819938; ISO PMID:23636399
- Rps27a (ribosomal protein S27a): ISO PMID:20819938; ISO PMID:23636399
- Rps27l (ribosomal protein S27-like): ISO PMID:20819938
- Rps28 (ribosomal protein S28): ISO PMID:20819938; ISO PMID:23636399
- Rps29 (ribosomal protein S29): ISO PMID:20819938; ISO PMID:23636399
- Rps3 (ribosomal protein S3): ISO PMID:20819938; ISO PMID:23636399
- Rps3a (ribosomal protein S3a): ISO PMID:20819938; ISO PMID:23636399
- Rps4x (ribosomal protein S4, X-linked): ISO PMID:20819938; ISO PMID:23636399
- Rps4x-ps13 (ribosomal protein S4, X-linked, pseudogene 13): ISO PMID:20819938
- Rps5 (ribosomal protein S5): ISO PMID:20819938; ISO PMID:23636399
- Rps6 (ribosomal protein S6): ISO PMID:20819938
- Rps7 (ribosomal protein S7): ISO PMID:20819938; ISO PMID:23636399
- Rps8 (ribosomal protein S8): ISO PMID:20819938; ISO PMID:23636399
- Rps9 (ribosomal protein S9): ISO PMID:20819938
- Rpsa (ribosomal protein SA): ISO PMID:20819938; ISO PMID:23636399
- Rrp12 (ribosomal RNA processing 12): ISO PMID:24424021
- Snu13 (small nuclear ribonucleoprotein 13): IEA from KEGG; ISO PMID:22065625
- Uba52 (ubiquitin A-52 residue ribosomal protein fusion product 1): ISO PMID:23636399
- Utp23 (UTP23, small subunit processome component): ISO PMID:24550520
- Wdr3 (WD repeat domain 3): IEA from KEGG; ISO PMID:24550520
- Xpo1 (exportin 1): IEA from KEGG; ISO PMID:17509569; ISO PMID:25802992
- Xpo5 (exportin 5): ISO PMID:25802992
- Xrn2 (5'-3' exoribonuclease 2): IEA from KEGG; ISO PMID:24550520

Genes annotated directly: IEA from KEGG (47):
- 1700009N14Rikl (RIKEN cDNA 1700009N14 gene like)
- Afg2a (AAA ATPase AFG2A)
- Csnk2a1 (casein kinase 2 alpha 1)
- Csnk2a2 (casein kinase 2 alpha 2)
- Csnk2b (casein kinase 2 beta)
- Efl1 (elongation factor like GTPase 1)
- Emg1 (EMG1 N1-specific pseudouridine methyltransferase)
- Fbll1 (fibrillarin like rRNA 2'-O-methyltransferase 1)
- Gnl3 (G protein nucleolar 3)
- Gnl3l (G protein nucleolar 3 like)
- Gtpbp4 (GTP binding protein 4)
- Heatr1 (HEAT repeat containing 1)
- Lsg1 (large 60S subunit nuclear export GTPase 1)
- Nvl (nuclear VCP-like)
- Nxf1 (nuclear RNA export factor 1)
- Nxf3 (nuclear RNA export factor 3)
- Nxf7 (nuclear RNA export factor 7)
- Nxt1 (nuclear transport factor 2-like export factor 1)
- Nxt2 (nuclear transport factor 2-like export factor 2)
- Pop1 (POP1 ribonuclease P/MRP subunit)
- Pop4 (POP4 ribonuclease P/MRP subunit)
- Pop5 (POP5 ribonuclease P/MRP subunit)
- Pop7 (POP7 ribonuclease P/MRP subunit)
- Pwp2 (PWP2, small subunit processome component)
- Rasl2-9 (RAS-like, family 2, locus 9)
- Rexo1 (RNA exonuclease 1 homolog)
- Rexo1l1-ps1 (REX1, RNA exonuclease 1 homolog-like 1, pseudogene 1)
- Rexo2 (RNA exonuclease 2)
- Rexo5 (RNA exonuclease 5)
- Rpp25 (ribonuclease P/MRP subunit p25)
- Rpp30 (ribonuclease P/MRP subunit p30)
- Rpp38 (ribonuclease P/MRP subunit p38)
- Rpp40 (ribonuclease P/MRP subunit p40)
- Rrp7a (ribosomal RNA processing 7 homolog A)
- Sbds (Sbds, ribosome maturation factor)
- Snu13l1 (small nuclear ribonucleoprotein 13 like 1)
- Taf9 (TATA-box binding protein associated factor 9)
- Tbl3 (transducin (beta)-like 3)
- Tcof1
- Utp14a (UTP14A small subunit processome component)
- Utp15 (UTP15, small subunit processome component)
- Utp18 (UTP18 small subunit processome component)
- Utp4 (UTP4 small subunit processome component)
- Utp6 (UTP6 small subunit processome component)
- Wdr43 (WD repeat domain 43)
- Wdr75 (WD repeat domain 75)
- Xrn1 (5'-3' exoribonuclease 1)

Pathway: ribosome biogenesis pathway
The pathway of ribosome biogenesis starts with the transcription of rRNA precursors, and involves the co-transciptional events of pre-rRNA processing and the assembly of pre-ribosomal particles. The maturation of pre-40S and pre-60S particles follows independent routes. Once in the cytoplasm, additional steps yield the mature, translation-competent ribosome. Alterations in the pathway result in specific phenotypes collectively known as ribosomopathies.
Identifier: PW:0001066
Parent terms: part of translation pathway
